adnexal
Homo sapiens, Harmonizome dataset GeneRIF Biological Term Annotations

Set type: biological term
Association: gene-biological term associations from literature-supported statements describing functions of genes
Measurement: association by literature curation

Genes (25):
VEGFA SOX9 NEWENTRY CALB2 KRT15 PHLDA1 IGLV@ MME WFDC2 PAX8 MYC BCL10 NFKB1 IL10 TGFB2 NES S100A6 CXCL8 CDKN2A NGFR KRT5 IGKV@ PANX1 TNFAIP3 CTNNB1
